oocyte differentiation
Mus musculus, Gene Ontology annotations

The process in which a relatively unspecialized immature germ cell acquires the specialized features of a mature female gamete.

Identifier: GO:0009994
Synonyms: oocyte cell differentiation
Parent terms: is a developmental process involved in reproduction; is a cell differentiation; part of oogenesis
Child terms with annotated genes: oocyte development (57)
Aspect: biological process
Evidence codes: IDA direct assay; IEA electronic annotation; IMP mutant phenotype; ISS sequence or structural similarity

Genes annotated directly (4):
- Lgr5 (leucine rich repeat containing G protein coupled receptor 5): acts upstream of or within, IMP PMID:25158167
- Npm2 (nucleophosmin/nucleoplasmin 2): involved in, ISS; IEA
- Sohlh1 (spermatogenesis and oogenesis specific basic helix-loop-helix 1): involved in, IDA PMID:28504655
- Sohlh2 (spermatogenesis and oogenesis specific basic helix-loop-helix 2): acts upstream of or within, IMP PMID:18753606 | involved in, IDA PMID:28504655

Further genes annotated to more specific terms (57):
Asb7, Atm, Bcas2, Bcl2, Brca2, Ccnb1, Cdc25b, Ctnnb1, Dazl, Dcaf13, Dmc1, Dmrt1, Edn1, Ednra, Ereg, Ezhip, Fancb, Fbxo5, Foxo3, Gdf9, Inhbb, Insl3, Kmt2d, Lsm14b, Meioc,
Mos, Nppc, Npr2, Oog1, Oosp2, Pabpc1l, Pde3a, Plcb1, Pld6, Ptk2b, Rab24, Rec8, Rps6ka2, Rxfp2, Tdrd1, Tdrd5, Tdrd6, Tdrd7, Tdrkh, Trip13, Tut4, Tut7, Washc1, Washc5, Wnt4,
Ythdc2, Ythdf2, Zar1, Zar1l, Zfx, Zglp1, Zp3
